Organism: Homo sapiens
Source: MSigDB 2026.2.Hs, GO biological process

Members (114):
ACTB, ACTL6A, ACTL6B, ADAM8, AMBRA1, ANXA1, AP3B1, ARID1A, ARID1B, ARID2, AXL, BCL6, BRD2, BRD4, BRD7, BTK, CBFB, CCL19, CD27, CD46, CD80, CD86, CR1, DDRGK1, DUSP10,
EP300, FOXO3, FOXP3, GAS6, GATA3, GLI2, GLI3, GPR65, HLA-DRA, HLA-DRB1, HLA-G, IHH, IL10, IL12B, IL12RB1, IL18, IL2, IL23A, IL23R, IL2RA, IL2RG, IL36B, IL4, IL4I1, IL7,
IL7R, INPP5D, KAT5, KLHL25, LEF1, LILRB2, LILRB4, MALT1, MDK, MIR21, MMP14, NCKAP1L, NFKBID, NFKBIZ, NKAP, NLRP3, OPA1, PBRM1, PCID2, PCK1, PHF10, PIK3R6, PNP, PRKCZ, PRKDC,
RAG1, RARA, RASGRP1, RHOA, RHOH, RUNX1, RUNX3, SART1, SHH, SMARCA2, SMARCA4, SMARCB1, SMARCC1, SMARCC2, SMARCD1, SMARCD2, SMARCD3, SMARCE1, SOCS1, SOCS5, SOX12, SOX13, SOX4, SPI1, SYK,
TESPA1, TGFB1, TGFBR2, TNFSF4, TNFSF9, VNN1, VSIR, XBP1, XRCC6, ZAP70, ZBTB1, ZBTB16, ZBTB7B, ZMIZ1

Gene set: GOBP_POSITIVE_REGULATION_OF_LYMPHOCYTE_DIFFERENTIATION
positive regulation of lymphocyte differentiation
Exact source: GO:0045621
